# resistance to chemicals: decreased (lithium(1+))

Organism: Candida albicans SC5314
Source: Candida Genome Database phenotype annotations

Genes whose perturbation gives this phenotype (6):
- CMP1 (calcineurin catalytic subunit A): null, homozygous diploid, classical genetics PMID:16790813; null, homozygous diploid, classical genetics PMID:12753189
- SNF7 (ESCRT-III subunit protein): null, homozygous diploid, classical genetics PMID:15590834
- RIM101 (alkaline-responsive transcriptional regulator): null, homozygous diploid, classical genetics PMID:15590834
- CRZ1 (DNA-binding transcription factor): null, homozygous diploid, classical genetics PMID:16044281
- RIM20 (Rim20p): null, homozygous diploid, classical genetics PMID:15590834
- TCO89 (Tco89p): null, homozygous diploid, classical genetics PMID:17298473

Parent terms: is a resistance to chemicals: decreased
